COL12A1 (Homo sapiens): relations recorded in MSigDB transcription factor motif sets

COL12A1 has its expression controlled by GTF3A; HAND1; IRF7; LEF1; LHX3; LMO2; MAZ; MTF1; MYB; MYOD1; POU2F1; POU3F2; SP1; STAT1; STAT2; TCF3; VDR; VSX1.